T cell aggregation
Rattus norvegicus, Gene Ontology annotations

The adhesion of one T cell to one or more other T cells via adhesion molecules.

Identifier: GO:0070489
Synonyms: T lymphocyte aggregation; T-cell aggregation; T-lymphocyte aggregation
Parent terms: is a lymphocyte aggregation
Child terms with annotated genes: thymocyte aggregation (1)
Aspect: biological process
Evidence codes: ISO sequence orthology; ISS sequence or structural similarity

Genes annotated directly (1):
- Msn (moesin): involved in, ISS; ISO

Further genes annotated to more specific terms (1):
- Spn (sialophorin)
